Disease: scoliosis
Species: Xenopus tropicalis
Database: Alliance of Genome Resources disease annotations
Description: A bone structure disease characterized by an appreciable lateral deviation in the normally straight vertical line of the spine.
Identifier: DOID:0060249
Synonyms: scolioses
Parent terms: is a bone structure disease; is a Spinal Curvatures
Child terms with annotated genes: idiopathic scoliosis (16); craniosynostosis-scoliosis syndrome (1); congenital myopathy 19 (1); spondylocarpotarsal synostosis syndrome (2); rigid spine muscular dystrophy 1 (1); parastremmatic dwarfism (5); Kyphoscoliosis (1)
Evidence codes: IEA electronic annotation

Associated genes (18):
- adamts9 (ADAM metallopeptidase with thrombospondin type 1 motif 9): implicated via orthology, IEA based on adamts9 (Dre)
- col1a2 (collagen type I alpha 2): implicated via orthology, IEA based on col1a2 (Dre)
- elp1 (elongator acetyltransferase complex subunit 1): implicated via orthology, IEA based on ELP1 (Hsa)
- fbn1 (fibrillin 1): implicated via orthology, IEA based on FBN1 (Hsa)
- fbn2 (fibrillin 2 (congenital contractural arachnodactyly)): implicated via orthology, IEA based on FBN2 (Hsa)
- fgfr3 (fibroblast growth factor receptor 3 (achondroplasia, thanatophoric dwarfism)): implicated via orthology, IEA based on Fgfr3 (Mmu)
- hoxa11 (homeobox A11): marker via orthology, IEA based on Hoxa11 (Rno)
- hoxc10 (homeobox C10): marker via orthology, IEA based on Hoxc10 (Rno)
- hoxd10 (homeobox D10): marker via orthology, IEA based on Hoxd11 (Rno)
- inppl1a (inositol polyphosphate phosphatase-like 1a): implicated via orthology, IEA based on inppl1a (Dre)
- mmp1 (matrix metallopeptidase 1): marker via orthology, IEA based on Mmp1 (Rno)
- ptk7 (protein tyrosine kinase 7 (inactive)): implicated via orthology, IEA based on ptk7a (Dre)
- rin2 (Ras and Rab interactor 2): implicated via orthology, IEA based on RIN2 (Hsa)
- slc10a7 (solute carrier family 10 member 7): implicated via orthology, IEA based on SLC10A7 (Hsa)
- sspo (SCO-spondin): implicated via orthology, IEA based on sspo (Dre)
- tbx6 (T-box 6): implicated via orthology, IEA based on tbx6 (Dre)
- wwtr1 (WW domain containing transcription regulator 1): implicated via orthology, IEA based on wwtr1 (Dre)
- yap1 (Yes associated protein 1): implicated via orthology, IEA based on yap1 (Dre)

Further genes annotated to more specific terms (25):
trpv4, dpy19l1, ppp2r3b, fkbp14, dnaaf1, trpv4l.3, kif7, kif6, prmt5, LOC100494817, ptpn11, slc39a8, mbtps1, pax7, zmynd10, trpv4l, flnb, katnb1, dhrs3, trpv4l.2, slc6a9, selenon, dnah10, runx3, LOC100485637
